GO term: vesicle transport along actin filament
Species: Gallus gallus
Database: Gene Ontology annotations
Description: Movement of a vesicle along an actin filament, mediated by motor proteins.
Identifier: GO:0030050
Parent terms: is a actin filament-based movement; is a actin filament-based transport; is a vesicle cytoskeletal trafficking
Aspect: biological process
Evidence codes: IEA electronic annotation

Genes annotated directly (2):
- ACTN4 (actinin, alpha 4): involved in, IEA
- FNBP1L (formin binding protein 1 like): involved in, IEA
